GO term: iodide transmembrane transporter activity
Species: Danio rerio
Database: Gene Ontology annotations
Description: Enables the transfer of iodide ions from one side of a membrane to the other.
Identifier: GO:0015111
Parent terms: is a monoatomic anion transmembrane transporter activity
Child terms with annotated genes: sodium:iodide symporter activity (1)
Aspect: molecular function
Evidence codes: IBA biological aspect of ancestor

Genes annotated directly (1):
- mfsd8 (major facilitator superfamily domain containing 8): enables, IBA

Further genes annotated to more specific terms (1):
- slc5a5 (solute carrier family 5 member 5)
